Transcription factor: GCM2 (GCM transcription factor 2)
Species: Homo sapiens
Database: ChEA3 tissue library, breast
Content: genes co-expressed with the factor in samples of this tissue

Co-expressed genes (300):
RP11-534P19.1, CH17-223I5.7, PLA2G2E, RP11-498M14.2, RTEL1P1, SIGLEC29P, ASS1P4, OR1X5P, SHANK1, NRG2, RP11-561C5.7, LA16C-349E11.1, MTND1P33, PRELID3BP2, RP11-113K21.1, CH17-223I5.1, FOXD2, RP11-331H2.4, RP11-71B7.1, RPL23P11, SAPCD2P1, DNAJC19P1, LYPLA2P1, RP11-684B20.1, CYP2C56P,
RCC2P1, RP11-356O22.4, SLC25A6P4, GRPEL2P3, RP11-1236K1.8, IGHV1-17, CTD-2503O16.3, RP11-106M3.5, MOS, RP11-588F10.1, RP5-860F19.8, RP11-1030E3.2, BECN1P2, SNX18P24, RP5-1136G2.1, CRYBB3, RP11-366M4.15, DGKZP1, STPG3, PDHA2, CAMK1G, GAPDHP36, RP1-276J11.3, IGFL1P2, AP000648.3,
MRPL22P1, RP11-529A4.16, FAM218BP, NATP, GOLGA8Q, RP13-210D15.4, AK8, GAPDHP37, TTC23L, GOLGA6B, RBP3, OR1X1P, AC226150.3, RP1-253B10.1, LRRC52, RPL29P32, CCDC116, AC016908.1, KRT127P, ARAFP2, RP11-524L6.4, RP5-849L7.1, GCSHP4, PSMB11, LDHAP1,
MEFV, KRT17P2, RP11-807H22.6, OR5A1, MTCO3P31, RP11-613H2.3, RP11-1H8.6, RP11-271K11.5, RP11-403B2.3, RP11-613M5.1, CTD-2324A24.2, MPO, RP11-263K4.1, AC080002.1, VN1R37P, INHCAP, CTD-3148I10.9, HMGN2P46, AP000445.2, C11orf71, KRT18P43, INPP5A, RP4-801G22.3, TPST2P1, RP11-573C10.1,
RPSAP37, RP1-106C24.1, RP11-2A1.1, LRRC37A12P, ARPC3P5, NPHP3-ACAD11, AC008984.6, PPP1R1AP2, SNX18P25, KRTAP25-1, UBE2CP1, RP1-37N7.5, RP11-589M4.4, ANG, OCSTAMP, AC136616.1, C12orf42, GOLGA8CP, RP11-550I15.1, AC114812.5, CTD-2353N24.1, PRTN3, TAS1R3, RP11-795A2.3, IGHV7-81,
NRADDP, KRT8P26, MYO15A, CYP2G2P, CCDC92, MYF5, ATP5F1AP1, GOLGA8DP, KRTAP19-4, KRT126P, FRG2LP, ADRA1D, RP11-440D17.6, MS4A18, OPTC, AC104389.31, ADAMTS7P4, H2BW1, TRAF7, OR1G1, STRA8, RP11-432M8.20, SEPHS1P6, KB-1090H4.2, SPMAP2,
RP11-252O18.2, TRBV29-1, SLC2A8, MEF2B, KCNN1, GRIK3, RP11-794P6.2, PDE9A, OR5BA1P, IGKV2-14, AC012075.1, AC000095.9, ABHD17AP5, ALG1L10P, RPS26P55, RP3-401D24.1, TTLL8, FRG2MP, RP11-95I19.1, ABCF3, CTB-31N19.2, NLRP9P1, RP11-167N4.4, POM121B, CTRB2,
SPSB4, RP11-313E19.1, NKIRAS2, STK24P1, VENTXP5, LIN7B, RUFY4, ST13P2, CTD-2012B7.1, UMOD, BCL9P1, RP11-351I21.6, CTXND1, OR11J5P, RNF19BPX, OR51L1, ASB10, RP5-1193P9.2, RP11-298A10.1, SLC17A3, HNRNPA1P31, POLR2MP1, RP11-232D9.1, RP11-146D12.6, RP11-327I22.3,
RIN1, LTK, NIPA2P2, ACTR3P2, NLRP14, LCT, KRT17P1, PRAMEF31P, CACNA1E, CEP83, AC130360.8, KRT18P16, C3orf86P, RP11-215G15.4, RP11-333A23.2, OR5D17P, OR6C69P, RP13-395E19.2, CAMK2A, TRBV7-6, FOXB1, RP11-748H22.1, RP11-309L24.4, DNM1P51, CSPG4P10,
RP11-751L19.1, FAM120A, NLRP2B, TRIM46, DLEC1P1, RAB42P1, USP44, ELAC2, MMP26, RP11-5N19.3, LRRD1, RPL10AP1, VTI1A, FAM194C, FANCD2P2, PRR32, HNRNPA3P10, LIAT1, GPR162, TMEM216, DEFB108E, MOB3C, VIL1, GPR42, GALNT9,
OR4Q2, IL9RP2, OVCH2, UBE2FP1, RP1-232L22__A.1, SLC22A12, SOX14, CDCP2, KRT24, TBC1D3P5, KIR2DL4, ASB2, MAP1LC3C, GDF3, TRIM64B, OR52E4, ELOA3DP, KRT79, RPL12P26, HCG4P7, RP11-208G20.3, RP5-1024G6.9, PKMP2, HNRNPH1P2, NKG7,
RELT, RBMXL3, LL0XNC01-39B3.1, SLC36A1, RP11-822E23.6, UBAP1L, IGKV1OR22-5, CHIAP1, GRAPL, LCE1B, ZNF331, AC005559.3, CELF6, MAGEB17, RP11-618M23.1, RP11-107P7.6, BARHL1, TDRD15, OR4C14P, PPP1R35, AACSP1, SKIDA1, RP11-163O19.11, CHMP4BP1, RP11-57K17.1
